GO term: arachidonate 5,6-epoxygenase activity
Species: Homo sapiens
Database: Gene Ontology annotations
Description: Catalysis of an NADPH- and oxygen-dependent reaction that converts arachidonic acid to cis-5,6-epoxyeicosatrienoic acid.
Identifier: GO:0106301
Synonyms: arachidonic acid 5,6-epoxygenase activity
Parent terms: is a arachidonate epoxygenase activity
Aspect: molecular function
Evidence codes: EXP inferred from experiment; IEA electronic annotation

Genes annotated directly (1):
- CYP2J2 (cytochrome P450 family 2 subfamily J member 2): enables, EXP PMID:8631948; IEA
